Organism: Mus musculus
Source: miEAA, GO Annotations indirect mature

microRNAs (13):
mmu-miR-15a-5p, mmu-miR-425-5p, mmu-miR-1943-5p, mmu-miR-882, mmu-miR-5107-5p, mmu-miR-501-5p, mmu-miR-17-5p, mmu-miR-590-3p, mmu-miR-363-5p, mmu-miR-185-5p, mmu-miR-883b-5p, mmu-miR-22-5p, mmu-miR-3473a

microRNA set: cardiac muscle hypertrophy (GO:0003300)
